PMC3806867-pone.0077232.s004.xlsx-VENNTURE Gene List UP-29
Homo sapiens, Enrichr library Rummagene signatures

Study: PMC3806867
Set type: gene sets mined from supplementary tables of open-access papers
Resource: https://rummagene.com/

Labelled up (103):
ALDH3A2 ANXA1 AP3M1 API5 ARGLU1 ARL1 ARL5A ARL6IP5 ATP6AP2 ATP6V1A CAPRIN1 CD46 CHMP5 CLINT1 COP1 COQ10B CREG1 DDX5 DNM1L EFR3A EIF2AK2 EIF4A2 ELF1 ETFRF1 FAM20B
FAM217B FNBP4 FNDC3B FNTA GOLGA7 GTF2B GULP1 HACD3 HERC4 HPS5 IDH1 JADE3 KDM5B KLHL24 LAMP2 LYN MAL2 MYLIP NCOA1 NCOA4 NCOA7 NFE2L2 NSF NT5C3A OGA
OSBPL9 PAIP2 PARP4 PJA2 PLIN2 PPP1CB PRXL2A PSMA4 PTBP3 PTK2 PTP4A2 RAB10 RAB31 RCAN1 RHOBTB3 RHOQ RIOK3 RPL15 SAT1 SLC30A7 SLC44A1 SNX2 SOWAHC SPATS2L SRP9
SRSF6 STAT1 STK4 TACC1 TAX1BP1 TBK1 TENT5A TIA1 TMEM123 TMEM126B TMEM87A TNFAIP8 TRAM1 TTC3 TUG1 UBXN4 USP24 VAMP7 VAV3 VEZF1 VPS26A VPS35 WASHC5 WWP1 YPEL5
YWHAB ZBTB33 ZC3HAV1
